microRNA set: cellular response to indole-3-methanol (GO:0071681)
Species: Rattus norvegicus
Database: miEAA, GO Annotations indirect mature

microRNAs (1):
rno-miR-200a-3p
